# egg activation

Organism: Rattus norvegicus
Source: Gene Ontology annotations
Aspect: biological process
Evidence codes: IDA direct assay; IEA electronic annotation; ISO sequence orthology; ISS sequence or structural similarity

The process in which the egg becomes metabolically active, initiates protein and DNA synthesis and undergoes structural changes to its cortex and/or cytoplasm.

Genes annotated directly (2):
- Cast (calpastatin): involved in, IDA PMID:16388007
- Plcz1 (phospholipase C, zeta 1): acts upstream of or within, ISO | involved in, ISS; IEA; ISO

Further genes annotated to more specific terms (12):
- Zp1 (zona pellucida glycoprotein 1)
- Zp2 (zona pellucida glycoprotein 2)
- Adam24 (ADAM metallopeptidase domain 24)
- Zp4 (zona pellucida glycoprotein 4)
- Camk2b (calcium/calmodulin-dependent protein kinase II beta)
- Nlrp5 (NLR family, pyrin domain containing 5)
- Astl (astacin like metalloendopeptidase)
- Plcb1 (phospholipase C beta 1)
- Npr2 (natriuretic peptide receptor 2)
- Plat (plasminogen activator, tissue type)
- Myh9 (myosin, heavy chain 9)
- Tpst2 (tyrosylprotein sulfotransferase 2)

Identifier: GO:0007343
Parent terms: is a cell activation; part of single fertilization
Child terms with annotated genes: activation of meiosis involved in egg activation (3); prevention of polyspermy (9); positive regulation of cytosolic calcium ion concentration involved in egg activation (1)
